Organism: Homo sapiens
Source: CellMarker 2.0
Tissue: Ectocervix
Condition: normal

Marker genes (1):
- HLA-DRA (major histocompatibility complex, class II, DR alpha): experiment (PMID 34156975)

Cell type: Dendritic cell, Ectocervix
Cell Ontology: CL:0000451
Papers: Distinct populations of antigen-specific tissue-resident CD8+ T cells in human cervix mucosa. JCI insight 2021 (PMID 34156975)
